Organism: Homo sapiens
Source: Enrichr library PFOCR Pathways 2023
Set type: genes read from a pathway figure of a published paper
Resource: https://pfocr.wikipathways.org/

Genes (13):
- BAD (BCL2 associated agonist of cell death)
- CBL (Cbl proto-oncogene)
- EIF4E (eukaryotic translation initiation factor 4E)
- FAS (Fas cell surface death receptor)
- G6PC1 (glucose-6-phosphatase catalytic subunit 1)
- GRB2 (growth factor receptor bound protein 2)
- INS (insulin)
- INS2
- INSR (insulin receptor)
- MTOR (mechanistic target of rapamycin kinase)
- PPL (periplakin)
- RHEB (Ras homolog, mTORC1 binding)
- TSC2 (TSC complex subunit 2)

Gene list: PMC6925433 F4
Study: PMC6925433
